Organism: Saccharomyces cerevisiae S288C
Source: Gene Ontology annotations
Aspect: biological process
Evidence codes: IDA direct assay; IMP mutant phenotype

Genes annotated directly (2):
- KIP3 (tubulin-dependent ATPase KIP3): involved in, IMP PMID:24616221
- BIK1 (Bik1p): involved in, IDA PMID:20392838

GO term: negative regulation of microtubule polymerization
Any process that stops, prevents, or reduces the frequency, rate or extent of microtubule polymerization.
Identifier: GO:0031115
Synonyms: down regulation of microtubule polymerization; down-regulation of microtubule polymerization; downregulation of microtubule polymerization
Parent terms: is a negative regulation of microtubule polymerization or depolymerization; is a regulation of microtubule polymerization; is a negative regulation of protein polymerization; is a negative regulation of supramolecular fiber organization
Regulates: negatively regulates microtubule polymerization
